CAN
Caenorhabditis elegans, WormBase anatomy annotations

Neuron class of two neurons that are closely associated with the excretory canal.

Identifier: WBbt:0006827
Parent terms: is a neuron
Child terms with annotated genes: CANR (396); CANL (512)
Further genes annotated only to more specific terms: 423

Genes expressed here: enriched, WBPaper00061651 (249):
rpl-3, kin-1, fat-1, F42C5.6, sec-62, C52B9.8, cyn-5, ola-1, flp-10, rbm-3.2, pfd-2, rpl-4, rpl-8, cct-1, pab-2, rbx-2, pbs-5, T25B9.9, sgn-1, rps-17, ZC412.3, rps-25, ND4, crn-7, rps-20,
cnx-1, ctg-1, snf-3, nurf-1, rpl-32, ZC449.5, ctc-3, pmp-3, cpi-2, jkk-1, eef-1G, swt-1, cal-5, hsp-90, rpl-27A, R06C1.4, rpsa-1, ubc-22, T22F3.12, eef-1A.1, rpl-36A, mig-6, CYTB, kin-2, lea-1,
lin-15A, ndk-1, W04G3.5, soc-2, rps-6, mig-22, K10C2.12, rplp-2.2, rplp-1, rpl-35A, pept-3, pyp-1, rpl-26, F41G4.8, pdi-2, tbc-7, gdi-1, rpl-12, add-1, scly-1, rpl-30, F58F9.1, nrfl-1, his-37, rpl-15,
ins-30, pak-1, rpl-22, pdi-1, rpn-7, frpr-12, ant-1.1, ceh-10, C25E10.12, W04G3.17, pab-1, C17H11.6, prdx-2, ctc-2, F47G4.4, rpl-39, T05E11.9, sid-5, rack-1, F22F4.5, cyc-2.1, mab-20, Y43F8B.2, lido-8, aakg-5,
C23H5.11, F49E8.6, tpa-1, rpl-11.2, cct-5, eef-1A.2, C41A3.2, pcbd-1, mtpn-1, C47E8.4, K11D9.3, rpl-36, F18C5.10, icd-1, sqv-7, T22F7.4, rps-12, T04B2.3, acs-25, npr-3, rpl-41.2, rpl-34, rpl-21, F46H5.2, R11H6.2,
acs-24, srh-90, ND2, Y44E3A.1, rpl-27, H09G03.1, swt-3, tct-1, T04G9.4, M03A1.8, srsy-1, rpl-29, idh-1, cytb-5.2, gpr-158, rpl-37.1, unc-129, ace-3, rps-15, rpl-6, sec-61.A, rpl-18A, F49C12.11, rps-24, eef-2,
dli-1, rps-4, rps-15A, vig-1, pks-1, rps-7, pkal-1, kmo-2, lst-6, Y47G6A.15, copd-1, dap-1, iff-2, inx-12, ctc-1, nep-11, H23N18.6, atp-6, F08C6.5, rps-18, gcy-28, mec-12, C03F11.4, polq-1, T11B7.2,
R03E9.2, rps-23, T23G7.3, K04C2.7, rpl-28, linc-41, lido-9, tig-2, maph-1.1, acbp-6, nemt-1, rps-5, pfd-6, rpl-13, acs-19, aexr-1, rps-2, rpl-31, C34B2.11, fah-1, eef-1B.1, K10B2.4, M176.5, metl-9, rpl-13A,
ath-1, cwn-1, F27C8.3, pqn-52, aldo-2, H28G03.2, pfd-3, F27C8.2, rpl-23A.2, lin-15B, dif-1, mec-4, T05A1.5, pck-2, rps-11, rps-3A, F07H5.3, mdl-1, rpl-23A.1, C02D5.4, flp-5, rpl-9, rpl-10a, T12G3.4, tmem-132,
rpl-17, ZK666.14, acy-2, rsp-2, rps-3, T20B12.7, ncap-1, inx-13, ZC449.7, C17G1.5, rpl-7A, F46H5.3, rps-13, rps-8, F48E3.2, act-4, rps-16, nep-1, cle-1, K07E3.4, rplp-2.1, rpl-23, soap-1, acbp-8
